Disease: hearing loss, autosomal dominant 80
Species: Homo sapiens
Database: GenCC gene-disease validity submissions
Identifier: MONDO:0030998

Genes (1):
- GREB1L (GREB1 like retinoic acid receptor coactivator): limited (autosomal dominant, Labcorp Genetics (formerly Invitae)) PMID:29955957 PMID:32585897; strong (autosomal dominant, PanelApp Australia) PMID:29100091 PMID:29955957
